# MED13 (mediator complex subunit 13)

Organism: Homo sapiens
Source: RegNetwork

Targets (4):
- MED12 (mediator complex subunit 12)
- MED13L (mediator complex subunit 13L)
- MED23 (mediator complex subunit 23)
- MED9 (mediator complex subunit 9)
